Organism: Mus musculus
Source: Enrichr library ENCODE Histone Modifications 2015
Set type: genes marked by a histone modification in a cell type, from ChIP-seq
Resource: http://genome.ucsc.edu/ENCODE/downloads.html

Genes (2782):
0610040F04Rik, 1110032F04Rik, 1110046J04Rik, 1500009L16Rik, 1700001K23Rik, 1700001L05Rik, 1700006F04Rik, 1700009N14Rik, 1700010B08Rik, 1700010I14Rik, 1700013H16Rik, 1700016H13Rik, 1700018B08Rik, 1700019M22Rik, 1700020M21Rik, 1700027H10Rik, 1700028I16Rik, 1700028P15Rik, 1700030F04Rik, 1700030N03Rik, 1700034K08Rik, 1700039E22Rik, 1700045H11Rik, 1700049L16Rik, 1700052K11Rik,
1700054K19Rik, 1700058G18RIK, 1700060C16Rik, 1700073E17Rik, 1700084F23Rik, 1700095A21Rik, 1700097N02Rik, 1700108F19Rik, 1700110I01Rik, 1700110K17Rik, 1700113H08Rik, 1700120G07Rik, 1700122O11Rik, 1810019D21Rik, 2210420H20Rik, 2310008N11Rik, 2310009B15Rik, 2310034G01Rik, 2310065F04Rik, 2310079G19Rik, 2410018L13Rik, 2510009E07Rik, 2610016A17Rik, 2610316D01Rik, 2810025M15Rik,
2810047C21Rik1, 2810405F15Rik, 2810459M11Rik, 2900005J15Rik, 2900026A02Rik, 2900052N01Rik, 2900057B20Rik, 2900079G21Rik, 2900097C17RIK, 3830408C21Rik, 4833428L15Rik, 4921513I03Rik, 4921517D22Rik, 4930401O10Rik, 4930402F11Rik, 4930428E07Rik, 4930429D17Rik, 4930432J09Rik, 4930433N12Rik, 4930434J06Rik, 4930444P10Rik, 4930448I06Rik, 4930455J16Rik, 4930470H14Rik, 4930474H20Rik,
4930474N05Rik, 4930478L05Rik, 4930480M12Rik, 4930481A15Rik, 4930483O08Rik, 4930486L24Rik, 4930488L21Rik, 4930500F04Rik, 4930502A04Rik, 4930503E24Rik, 4930505G20Rik, 4930511A02Rik, 4930515B02Rik, 4930519F24Rik, 4930519G04Rik, 4930524C18Rik, 4930525G20Rik, 4930529C04Rik, 4930529K09Rik, 4930556N09Rik, 4930564C03Rik, 4930570G19Rik, 4930572K03Rik, 4930583P06Rik, 4930590L20Rik,
4930599N23Rik, 4931419H13Rik, 4931429L15Rik, 4931429P17Rik, 4933400L20Rik, 4933405O20Rik, 4933406D12Rik, 4933406I18Rik, 4933408N05Rik, 4933416E03Rik, 4933421I07Rik, 4933424G06Rik, 4933436H12Rik, 4933438B17Rik, 4933440J02Rik, 5530401A14Rik, 5730488B01Rik, 5730507C01Rik, 6530402F18Rik, 6720468P15Rik, 6820408C15Rik, 9030612E09Rik, 9130024F11Rik, 9130227L01Rik, 9330158H04Rik,
9330159M07Rik, 9430014N10Rik, 9430021M05Rik, 9530002B09Rik, 9530026P05Rik, 9530059O14Rik, 9530080O11Rik, 9630028H03Rik, 9930014A18Rik, A230028O05Rik, A330009N23Rik, A330049N07Rik, A4galt, A630077J23Rik, A730020E08Rik, A730056A06Rik, A930011G23Rik, AA474331, Aadacl3, Aadacl4, Aadacl4fm1, Aadacl4fm4, Aard, Loricrin, AB099516,
Abca5, Abca8b, Abca9, Dcc, Abcc8, Abcd2, Abcg2, Abtb2, Abtb3, Acbd4, Acmsd, Acot1, Acot2, Acot4, Acot5, Acot6, Acp3, Actl9, Actn1, Acvr1c, Acvrl1, Adam12, Adam23, Adam28, Adamts16,
Adamts17, Adamts2, Adamts20, Adamts3, Adamts5, Adamts1, Adamts7, Adamts9, Adamtsl3, Adap2, Adarb1, Adcy1, Adcy2, Adcy3, Adcy5, Adcy8, Adcy9, Adcyap1, Add2, Adgra1, Adgra2, Adgra3, Adgrb2, Adgrb3, Adgrd1, Adgrf1,
Adgrf2, Adgrf4, Adgrf5, Adgrl2, Adgrl3, Adgrl4, Adgrv1, Adora1, Adora2a, Adra1a, Adra1d, Adra2a, Adra2b, Adra2c, Adrb1, AF251705, AF357355, AF357359, AF529169, Afdn, Afg2b, Agap2, Agbl4, Ago4, Agpat3,
Ahr, AI314831, AI317395, AI504432, AI606473, AI661453, AI848285, AI854517, AIM1, Airn, Ajuba, Ak4, Akain1, Akap11, Akap13, Alcam, Aldh1a2, Aldoart1, Aldoart2, Alkal1, Alkal2, Altre, Alx1, Alx3, Alx4,
Alyreffm13, Alyreffm14, Alyreffm15, Alyreffm16, Alyreffm17, Ambp, Amer2, Amotl2, Amph, Ank1, Ank3, Ankef1, Ankrd13b, Ankrd33b, Ankrd34a, Ankrd34b, Ankrd34c, Ankrd44, Ankrd50, Ankrd55, Ankrd63, Anks6, Ano5, Antxr2, Ap1s3,
Ap2a2, Hap1, Aplp1, Apob, Apobec4, Apoe, App, Appl2, Arap2, Arhgap20, Arhgap22, Arhgap24, Arhgap26, Arhgap27, Arhgap28, Arhgap29, Arhgap31, Arhgef10, Arhgef16, Arhgef17, Arhgef26, Arhgef7, Ark2c, Arl4c, Arnt2,
Arsb, Arsj, Artn, Asap1, Ascl1, Ascl2, Asic1, Bnc1, Aspdh, Astl, Astn1, Astn2, Asxl3, Ate1, Atf1, Atf3, Atf4, Atf7ip, Atf7ip2, Atg4c, Atoh1, Atoh8, Atosa, Atp10a, Atp1b1,
Atp6v1g3, Atp8b1, Atp9a, AU021063, AU022751, AU022754, AU023762, AU023871, Auts2, Avpr1a, AW011738, Axin2, AY512931, B130024G19Rik, B230216N24Rik, B230323A14Rik, B3gat2, B4galnt2, B4galnt4, B4galt2, B4galt5, B4galt6, Bahcc1, Barhl1, Barhl2,
Barx1, Barx2, Basp1, BB283400, BC006965, BC027072, BC030500, BC039771, BC048507, BC051019, BC061194, BC064078, BC089491, BC107364, Bcas1, Bcat1, Bcl11b, Bcl2, Bcl2l14, Bcl3, Bcl6, Bcl6b, Bco1, Bdnf, Bean1,
Bend4, Bend6, Bend7, Best1, Bex4, Bglap3, Bhlhe22, Bhlhe23, Bhlhe40, Bhlhe41, Bicdl1, Bik, Blvrb, Bmal1, Bmp2, Bmp3, Bmp4, Bmp6, Bmp8a, Bmp8b, Bmper, Bmpr1a, Bnc2, Bok, Boll,
Brinp2, Brsk2, Btbd3, Btbd35f10, Btbd35f14, Btbd35f15, Btbd35f16, Btbd35f18, Btbd35f23, Btbd35f28, Btbd35f3, Btbd35f4, Btnl2, C130021I20Rik, C1ql1, C1ql2, C1ql4, C1qtnf4, C2cd4b, C2cd4c, C2cd4d, C630043F03Rik, C77370, Ca10, Ca7,
Ca8, Cables1, Cabp7, Cacna1a, Cacna1b, Cacna1g, Cacna1h, Cacna2d1, Cacna2d3, Cacnb4, Cacng2, Cacng4, Cadm1, Cadm2, Cadps, Cadps2, Calb2, Camk2b, Camk2d, Camk2n1, Capn2, Capns2, Card10, Cask, Caskin1,
Casz1, Cavin1, Cbln1os, Cbln2, Cbr3, Ccbe1, Ccdc106, Ccdc122, Ccdc125, Ccdc141, Ccdc166, Ccdc17, Ccdc177, Ccdc30, Ccdc40, Ccdc90b, Ccer1, Ccl11, Ccn1, Ccna1, Ccnd1, Ccno, Ccser1, Cd14, Cd209c,
Cd300c, Cd300ld, Cd302, Cd40, Cd48, Cd63, Cd69, Cd93, Cdc14b, Cdc42bpb, Cdc42ep1, Cdc42ep3, Cdc50b, Cdh1, Cdh11, Cdh2, Cdh20, Cdh7, Cdh8, Cdk14, Cdk5r2, Cdkn1c, Cdkn2a, Cdkn2b, Cdr1,
Cdr2l, Cdv3, Cdx1, Cdx2, Cebpa, Cebpd, Celf4, Celrr, Celsr1, Celsr2, Celsr3, Cep112, Cep170b, Ces1a, Ces1b, Ces1d, Ces1f, Ces5a, Cfap107, Cfap299, Cfap58, Cfap92, Cftr, Cgas, Cgn,
Cgnl1, Chac1, Chat, Chd5, Chd7, Chl1, Chodl, Chrd, Chrm2, Chrm4, Chrna7, Chst12, Chst15, Chst2, Chst5, Chsy3, Ciart, Cibar1, Cilp2, Cimap1b, Cimip3, Cimip5, Cited1, Ckap4, Ckb,
Ckm, Cks1brt, Clca4c-ps, Clcf1, Clcn4, Cldn17, Cldn23, Cldn3, Cldn34c1, Cldn7, Cldn8, Clec12a, Clec14a, Clec2d, Clec2g, Clec2h, Clec2i, Clec2m, Clic5, Clic6, Clmb, Clmn, Clstn1, Clstn2, Clvs2,
Cmip, Cmtm1, Cmtm4, Cmtm7, Cmtm8, Cnih3, Cnksr2, Cnksr3, Cnmd, Cnn3, Cnr1, Cntln, Cntn4, Cntnap5a, Cntnap5b, Cntnap5c, Cobll1, Coch, Col11a1, Col19a1, Col25a1, Col26a1, Col4a3, Col4a4, Col8a2,
Colec12, Colgalt2, Comp, Cpeb1, Cpne4, Cpne5, Cpne8, Creb5, Crhr1, Crispld1, Crlf1, Crlf2, Crmp1, Crnn, Crppa, Crtac1, Crtap, Cry1, Crybb2, Crygf, Csl, Cspg5, Csrnp3, Csrp2, Ctbp2,
Ctif, Ctla2a, Ctla2b, Ctnna2, Ctnnd2, Cts3, Ctsll3, Ctsm, Cuedc1, Cux1, Cux2, Cxcl12, Cxcr4, Cxxc5, Cygb, Cyp21a1, Cyp26a1, Cyp26c1, Cyp2a4, Cyp2a5, Cyp2c67, Cyp2j11, Cyp2j13, Cyp2r1, Cyp39a1,
Cyp3a11, Cyp3a44, Cyp46a1, Cyp4f37, Cyp4v3, Cypt12, D030018L15Rik, D030025P21Rik, D16Ertd519e, D1Pas1, D430019H16Rik, D430020J02Rik, D430036J16Rik, D430041D05Rik, D630013N20Rik, D730045A05Rik, D930020B18Rik, D930048N14Rik, Daam2, Dach1, Dact1, Dazl, DBC1, Dbndd2, Dbx1,
Dbx2, Dcaf12l1, Dcaf12l2, Dcbld1, Dclk1, Dclk2, Dclk3, Ddah1, Ddx4, Ddx43, Defb35, Defb43, Defb7, Dennd5b, Dgkb, Dgkh, Dgkk, Hrh2, Disp3, Dkk2, Dlgap1, Dlgap2, Dlgap3, Dlgap4, Dlk2,
Dll1, Dll4, Dlx3, Dmc1, Dmp1, Dmrt1, Dmrt2, Dmrt3, Dmrta1, Dmrtc2, Dnah5, Dnah7a, Dnah8, Dnaja4, Dnajb3, Dnajb8, Dnajc6, Dner, Dnmt3a, Doc2b, Dock3, Dock7, Dock8, Dock9, Dok6,
Dop1b, Dpep3, Dpp10, Dpyd, Dpysl3, Dpysl5, DQ267100, Drc1, Drd5, Drgx, Dscam, Dscaml1, Dse, Dsel, Dsp, Dtx4, Duox2, Duoxa2, Dusp10, Dusp2, Dusp4, Dusp6, Dusp8, E030030I06Rik, E130102H24Rik,
E330011O21Rik, Ebf2, Ebf4, Ecel1, Eddm13, Edil3, Edn2, Edn3, Eef2, Eeig2, Efcc1, Efhd1, Efna3, Efna5, Efnb2, Egln1, Egr2, Egr3, Egr4, Ehd3, Eid1, Eif4a3l1, Eif4e3, Elavl2, Elavl3,
Elavl4, Elf2, Elmo1, Elovl7, Emb, Emilin2, Emilin3, Eml1, Eml2, Emp1, Emp3, Emx1, Emx2, Emx2os, Enah, Enc1, Endou, Enox1, Enpep, Enpp1, Enpp3, Enpp5, Entpd8, Entrep2, Eomes,
Epas1, Nbl1, Epb41l2, Epb41l3, Epb41l4a, Epb41l4b, Epcam, Epha10, Epha2, Epha3, Epha4, Epha5, Epha7, Ephb2, Ephb3, Ephx4, Epop, Eps8, Erbb4, Erich3, Errfi1, Espn, Esrp1, Esrp2, Esrrg,
Ets1, Etv1, Etv2, Eva1a, Eva1b, Eva1c, Evc2, Evx2, Eya2, Eya4, F11, F2r, F2rl1, F3, F930015N05Rik, Faah, Fam110a, Fam110c, Fam135a, Fam135b, Fam149a, Fam171a1, Fam171a2, Fam174b, Fam174c,
Fam181a, Fam181b, Fam184a, Fam187b, Fam20a, Fam20c, Fam216b, Fam222a, Fam228b, Fam3c, Fam43a, Fam43b, Fam78a, Fam89a, Fat1, Fat4, Fblim1, Fbll1, Fbln1, Fbn1, Fbn2, Fbp1, Fbxl2, Fbxl7, Fbxo22,
Fbxo27, Fbxo46, Fer1l4, Ferd3l, Fermt2, Fev, Fezf1, Fezf2, Fgd1, Fgd4, Fgf14, Fgf16, Fgf18, Fgf2, Fgf4, Fgf8, Fgf9, Fgfbp3, Fgfr1, Fgfr3, Fhad1, Fhad1os1, Fhit, Fign, Fjx1,
Flnc, Flt1, Flt3, Flt4, Fmn1, Fmn2, Fmnl1, Fmnl2, Fnbp1l, Fndc10, Fndc3b, Fosl2, Foxa1, Foxb1, Foxb2, Foxc1, Foxd1, Foxd2, Foxd2os, Foxd3, Foxe1, Foxe3, Foxf2, Foxg1, Foxi3,
Foxl2, Foxl2os, Foxl3, Foxo1, Foxo6, Foxq1, Fras1, Frmd3, Frrs1l, Fry, Fscn1, Fst, Fstl4, Fthl17c, Fv1, Fxyd5, Fxyd7, Fzd1, Fzd2, Fzd3, Fzd4, Fzd6, Fzd8, G6pd2, Gab1,
Gabbr2, Gabra2, Gabrb3, Gabrg3, Gad1, Gad1os, Gad2, Gadl1, Galnt12, Galnt13, Galnt14, Galnt16, Galnt3, Galnt4, Galnt6, Galntl6, Galr1, Galr2, Galr3, Ganab, Gas6, Gata3, Gata3os, Gata5, Gata6,
Gbx1, Gcgr, Gcnt4, Gdf15, Gdpd3, Gfi1, Gfm1, Gfod1, Gfra1, Ggh, Ggn, Gipc2, Gipc3, Gjb2, Gjb4, Gjc1, Gjd3, Gkap1, Gli2, Gli3, Glis1, Glp2r, Glra3, Glt1d1, Gm10190,
Gm10280, Gm10400, Gm10406, Gm10416, Gm10584, Gm10649, Gm10789, Gm11166, Gm11240, Gm11762, Gm11837, Gm12505, Gm12530, Gm13032, Gm13034, Gm13238, Gm13277, Gm13283, Gm13544, Gm13546, Gm13629, Gm13710, Gm13889, Gm13944, Gm14169,
Gm14207, Gm14858, Gm15455, Gm16287, Gm1653, Gm16551, Gm16701, Gm16793, Gm16998, Gm17644, Gm17751, Gm17769, Gm17821, Gm19277, Gm19345, Gm1943, Gm19757, Gm20098, Gm20172, Gm20187, Gm20268, Gm2027, Gm20362, Gm20611, GM21293,
Gm2381, Gm266, Gm2897, Gm3143, Gm3230, Gm3500, Gm3558, Gm3696, Gm41, Gm4349, Gm4371, Gm4872, Gm4884, Gm5114, Gm5141, Gm5347, Gm5441, Gm5468, Gm5476, Gm5477, Gm5577, Gm5591, Gm5860, Gm6042, Gm6249,
Gm6277, Gm6329, Gm7056, Gm7337, Gm7538, Gm7550, Gm7977, Gm8096, Gm815, Gm826, Gm833, Gm8363, Gm8709, Gm9767, Gm9962, Gml, Gml2, Gnai1, Gnal, Gnaq, Gnas, Gnaz, Gng4, Golim4, Gp1bb,
Gpat2, Gpat3, Gpc1, Gpc2, Gpc5, Gpc6, Gpr12, Gpr135, Gpr137c, Gpr142, Gpr150, Gpr153, Gpr158, Gpr176, Gpr25, Gpr27, Gpr39, Gpr4, Gpr62, Gprin1, Gramd1a, Gramd1b, Gramd4, Grb10, Grb14,
Grem1, Grem2, Grhl2, Grid1, Grid2, Grik1, Grik2, Grik4, Grin1, Grin2a, Grin2c, Grin2d, Grin3a, Grip1, Grm3, Grm5, Grm7, Grm8, Gsc2, Gsdma3, Gsg1l, Gstm6, Gsto1, Gsx1, Gtpbp10,
Guca1b, Gucy1a1, Gucy1b1, Gucy2e, Gulp1, Gxylt2, Gyg1, H1f0, H1f10, H2-Ab1, H2-K1, H2-M2, H2-M3, H2-Q10, H2-Q4, H2-Q5, H2-Q6, H2-Q7, H2-Q8, H2-Q9, H2-T13, H2-T24, H2ac20, H2bc21, H2bc27,
H60b, Hand2, Hapln2, Hcn1, Hcn2, Hcn4, Hdgfl1, Hdgfl3, Hecw2, Henmt1, Hes5, Hes7, Hhipl1, Hic1, Hivep2, Hmga2, Hmgcs2, Hmx1, Hmx2, Hmx3, Hoatz, Hook1, Hoxa11, Hoxa11os, Hoxa3,
Hoxa4, Hoxa5, Hoxa7, Hoxa9, Hoxb5, Hoxb7, Hoxb9, Hoxc11, Hoxc12, Hoxc13, Hoxd1, Hoxd10, Hoxd13, Hoxd3, Hoxd8, Hoxd9, Hpcal1, Hpgd, Hpn, Hrh3, Hrk, Hs3st1, Hs3st2, Hs3st3a1, Hs3st3b1,
Hs3st4, Hs3st5, Hs6st3, Hsd3b1, Hsd3b2, Hsd3b5, Hsf5, Hspa12a, Hspa1a, Hspa1b, Hspa1l, Hspa2, Hspb1, Htr1b, Htr5b, Htr6, Htr7, Htra1, Htra4, Hykk, Ica1, Id4, Ier5l, Ifi44, Ifng,
Ift70a1, Igbp1b, Igdcc3, Igdcc4, Igf2, Igf2bp2, Igf2os, Igf2r, Igfbp3, Igfbp4, Igfbp7, Igsf9b, Ihh, Ikzf3, Il1rap, Impact, Ina, Inhbb, Inpp4a, Insig1, Insm1, Insm2, Insyn2a, Iqsec3, Irag2,
Irak3, Irf5, Irs1, Isl1, Isl2, Ism1, Isyna1, Itga3, Itga6, Itgb5, Itm2c, Itpripl2, Izumo2, Jag2, Jakmip2, Jakmip3, Jam2, Jam3, Jazf1, Jcad, Jkamp, Jkampl, Jph1, Jsrp1, Jun,
Jup, Kazn, Kbtbd12, Kbtbd6, Kbtbd7, Kcna3, Kcna6, Kcna7, Kcnb1, Kcnc1, Kcnc2, Kcnc3, Kcnc4, Kcnd2, Kcnd3, Kcnd3os, Kcng2, Kcnh3, Kcnh7, Kcnh8, Kcnj2, Kcnj3, Kcnj5, Kcnj6, Kcnk12,
Kcnk13, Kcnk4, Kcnk6, Kcnk9, Kcnma1, Kcnmb4, Kcnn2, Kcnq2, Kcnq3, Kcnq4, Kcnq5, Kcns3, Kcnt2, Kctd1, Kctd12, Kctd8, Kdm8, Kdr, Khdc3, Khdrbs2, Kif13a, Kif21a, Kif26b, Kif2b, Kif3a,
Kif3c, Kif6, Kitl, Kl, Klc3, Klf14, Klf15, Klf2, Klf4, Klf7, Klhl1, Klhl22, Klhl40, Klk8, Klrb1, Klrb1-ps1, Klrb1a, Klrb1b, Mafa, Klrg2, Klrh1, Kplce, Kpna1, Krt5, Krt6a,
Krt7, Krt75, Krt80, Krt83, Krt90, Krtap13, Krtap13-20, Krtap13-21, Krtap13-24, Krtap15-1, Krtap19-5, Krtap19-9b, Krtap21-1, Krtap22-2, Krtap24-1, Krtap26-1, Krtap6-1, Krtap6-2, Krtap6-3, Krtap6-6, Krtap6-7, Krtap7-1, Ksr2, L1td1, L3hypdh,
L3mbtl3, L3mbtl4, Lacc1, Lamb2, Lamp5, Large1, Lats2, Lbh, Lce1b, Lce1c, Lce1m, Lck, Ldhal6b, Ldoc1, Lect2, Lemd1, Lfng, Lgi4, Lgr5, Lhx1, Lhx1os, Lhx8, Lim2, Lin28a, Lin7a,
Lingo2, Lipg, Tbx1, Lmcd1, Lmnb2, Lmo3, Lmo7, Lmx1a, Lmx1b, LOC100043315, LOC100861615, Lox, Loxl1, Lpar1, Lpgat1, Lrat, Lratd1, Lratd2, Lrch1, Lrrn4, Lrfn5, Lrig3, Lrp11, Lrp3, Lrrc1,
Lrrc10b, Lrrc4, Lrrc7, Lrrc75b, Lrrfip1, Lrriq1, Lrrk1, Lrrk2, Lrrn1, Lrrtm1, Lsamp, Lsr, Ltb, Ltbp1, Ltbp2, Lurap1l, Luzp1, Ly6c1, Ly6c2, Ly6i, Lypd1, Lypd4, Lypd6, Lypd6b, Lyrm7os,
Lysmd2, Lyzl4, M1ap, Mab21l1, Macc1, Macir, Macrod2, Macroh2a2, Macroh2a3, Mafb, Magel2, Magi2, Magi3, Mal2, Maml3, Man1a, Man1c1, Maneal, Map1b, Map2, Map3k5, Map3k9, Map4k3, Map4k4, Map7,
Map7d2, Map9, Mapk4, Mapk8ip1, Mapk8ip2, Mapt, Marchf11, Marcks, Mark1, Marveld1, Marveld2, Marveld3, Mast4, Mb21d2, Mctp2, Mcts2, Mcub, Mdfi, Mdfic, Mdfic2, Mdga1, Mdga2, Mecom, Med12l, Megf11,
Megf6, Megf9, Meioc, Meis2, Meox2, Mep1a, Mepe, Mesp1, Mex3b, Mfap3l, Mfhas1, Mgat3, Mgat4f, Mgat5b, Mgmt, Miat, Mier2, Mif, Miip, Minar2, Mir101c, Mir1188, Mir1199, Mir124a-2, Mir124a-3,
Mir1251, Mir137, Mir184, Mir1895, Mir1901, Mir1907, MIR193, Mir1963, Mir196b, Mir203, Mir2136, Mir219a-2, Mir26b, Mir296, Mir298, Mir299a, Mir300, Mir3071, Mir3072, Mir3075, Mir3093, Mir3108, Mir323, Mir326, Mir329,
Mir330, Mir335, Mir337, Mir341, Mir34b, Mir34c, Mir382, Mir5046, MIR5109, Mir5127, Mir5130, Mir5135, Mir680-3, Mir703, Mir713, Mir763, Mir804, Mir9-1, Mir9-3, Mixl1, Mkx, Mlxipl, Mme, Mmp15, Mmp17,
Mmp2, Mmp23, Mmp9, Mnx1, Mob3b, Morc2a, Morf4l1-ps1, Mpdz, Pfn2, Mpped2, Mpzl2, Mras, Mreg, Mrgprb8, Mrpl36, Msantd3, Msantd5f1, Msantd5f6, Msantd5f9, Msi1, Msrb3, Msx1, Msx2, Msx3, Mtap,
Mtcl1, Mtcl2, Mterf1a, Mtln, Mtnr1a, Mtus2, Muc19, Muc21, Mup10, Mup11, Mup13, Mup19, Mup15, Mup5, Mup7, Musk, Myadm, Mycl, Mycn, Myf5, Myf6, Myh4, Mylip, Myo10, Myo1b,
Myo5a, Myrip, N4bp2l1, N4bp3, Naa38, Nags, Nalcn, Nalf1, Napb, Naprt, Nat8l, Nbea, Ncam1, Ncam2, Ncf2, Ncs1, Ndn, Ndst3, Ndufa13, Ndufa6, Ndufb11b, Ndufs6, Necab2, Necap2, Nectin1,
Nectin3, Nedd4l, Nefl, Nefm, Negr1, Nell1, Nell2, Neo1, Nes, Neto1, Neurl1a, Neurl1b, Neurod2, Neurog2, Nexn, Nfatc1, Nfatc4, Nfib, Nfkb1, Nhlh2, Nicol1, Nkain1, Nkain2, Nkd1, Nkx1-2,
Nkx2-1, Nkx2-4, Nkx2-5, Nkx2-9, Nkx3-2, Nlrp4e, Nlrp5, Nlrp5-ps, Nlrp6, Nmnat2, Nnat, Nos1, Notch1, Notum, Nox4, Npas1, Npas2, Npas3, Npbwr1, Npffr2, Nphp3, Npnt, Nppc, Npr1, Npr3,
Nptx1, Nptx2, Nptxr, Npy2r, Nr1h2, Nr2e1, Nr2f1, Nr2f1os, Nr2f2, Nr3c2, Nr4a1, Nrarp, Nrcam, Nrg1, Hrg, Nrg3, Nrip3, Nrp2, Nrtn, Nsd1, Nsg1, Nsun7, Nt5c2, Ntn1, Ntn4, Ntng1,
Ntpcr, Ntrk3, Nuak1, Nuak2, Nucb1, Nudt10, Nudt11, Nudt16, Nup50l, Nwd2, Nxnl2, Nxph1, Nxph4, Nyap2, Oasl1, Obox1, Obox2, Obox3, Obox5, Obox7, Obscn, Obsl1, Ocln, Ofcc1, Olfm2,
Olfm3, Olfm4, Olig1, Olig2, Onecut1, Onecut2, Onecut3, Oog2, Oplah, Oprd1, Or10ad1, Or10am5, Or10d1b, Or10d5, Or10s1, Or12d17, Or14a256, Or1x2, Or2f1b, Or2g7, Or2i1, Or2y16, Or2y6, Or2y7, Or4a81,
Or4c115, Or4d6, Or4k15c, Or4k52, Or56b1b, Or5ac15, Or5m3b, Or6c2b, Or6d12, Or6f1, Or6z1, Osbpl6, Osmr, Osr2, Otud1, Otud7a, Ovol1, Ovol2, Oxct2a, Oxct2b, P2rx2, P3h2, P3h3, Pabpc2, Pabpc4l,
Padi3, Pah, Pak5, Pakap, Pam, Pank1, Paqr9, Pard3, Pard3b, Pard6g, Parp12, Parp16, Parp8, Parvb, Parvg, Patj, Pax1, Pax1dt, Pax2, Pax3, Pax6, Pax6os1, Pax7, Pbp2, Pbx1,
Pcbd1, Pcdh1, Pcdh10, Pcdh11x, Pcdh15, Pcdh19, Pcdh20, Pcdh9, Pcdha1, Pcdha10, Pcdha12, Pcdha2, Pcdha3, Pcdha4, Pcdha4b, Pcdha5, Pcdha6, Pcdha7, Pcdha8, Pcdha9, Pcdhac1, Pcdhac2, Pcdhb1, Pcdhb10, Pcdhb11,
Pcdhb12, Pcdhb13, Pcdhb14, Pcdhb19, Pcdhb2, Pcdhb21, Pcdhb22, Pcdhb3, Pcdhb4, Pcdhb5, Pcdhb6, Pcdhb7, Pcdhb8, Pcdhga10, Pcdhga11, Pcdhga12, Pcdhga4, Pcdhga5, Pcdhga7, Pcdhga8, Pcdhga9, Pcdhgb1, Pcdhgb2, Pcdhgb4, Pcdhgb5,
Pcdhgb6, Pcdhgb8, Pcdhgc3, Pcdhgc4, Pcdhgc5, Pced1b, Pcgf2, Pclo, Pcnx1, Pcnx2, Pcsk2, Pcsk2os1, Pcsk6, Pde3b, Pde4a, Pde4b, Pde4dip, Pde5a, Pde8a, Pde9a, Pdgfa, Pdgfb, Pdgfc, Pdha2, Pdlim1,
Pdxk-ps, Pdzrn4, Peg10, Peg12, Peg13, Peg3, Peli2, Pex5l, Pfn3, Pfn4, Pgbd5, Pgcka1, Pgk1, Pgpep1l, Pgr, Phlda2, Phlda3, Phldb2, Phpt1, Phyhipl, Pigz, Pik3c2b, Pik3r6, Pim3, Pitpnm3,
Pitx1, Piwil1, Pkdrej, Pla2g2c, Pla2g4a, Plagl1, Plbd1, Plcb1, Plcd3, Plcg2, Plcl1, Plcl2, Pld5, Plek2, Plekha1, Plekha5, Plekhg3, Plekhg4, Plk2, Plk5, Plpp3, Plpp7, Plppr4, Plppr5, Pltp,
Plxdc2, Plxnb1, Plxnb2, Plxnd1, Pm20d2, Pmaip1, Pnlip, Pnma1, Pnma2, Pnma8b, Pnpla1, Pnpla3, Poc1b, Podxl2, Pogk, Pom121l2, Pou3f1, Pou3f2, Pou3f3, Pou4f2, Pou4f3, Pou5f1-rs4, Pparg, Ppfia2, Ppfibp2,
Ppm1e, Ppm1h, Ppm1l, Ppm1n, Ppp1r14c, Ppp1r16b, Ppp1r26, Ppp1r36, Ppp1r3b, Ppp1r3g, Ppp2r2b, Ppp2r2c, Ppp2r3a, Ppp2r5a, Ppp3cc, Ppp4r4, Pramel1, Pramel13, Pramel14, Pramel15, Pramel16, Pramel21, Pramel22, Pramel25, Pramel26,
Pramel27, Pramel30, Pramel7, Prdm12, Prdm6, Prdm8, Prelid3a, Prex1, Prex2, Prickle1, Prickle2, Prima1, Prkaa2, Prkag2, Prkar2a, Prkca, Prkcb, Prkcg, Prkch, Prkcz, Prkd1, Pkd2, Prlhr, Prmt8, Prob1,
Proca1, Prop1, Proser2, Prox1, Prph, Prr15, Prr16, Prr18, Prr23a1, Prr23a2, Prr23a3, Prr30, Prr9, Prrt3, Prrt4, Prss12, Prss50, Psg18, Psg21, Psg25, Psmb8, Psmd14, Pspn, Ptchd1, Ptchd3,
Ptchd4, Ptger3, Ptges2, Ptgfr, Ptgfrn, Ptgs2, Ptgs2os, Ptpdc1, Ptpn13, Ptpn14, Ptpn20, Ptpn3, Ptprd, Ptprf, Ptprg, Ptprj, Ptprk, Ptprm, Ptprn2, Ptpro, Ptprr, Ptprs, Ptprt, Pvr, Pwwp2b,
Pxdc1, Pxdn, Pmp22, Pxt1, Pygo1, Pzp2, Qng1, Rab11fip3, Rab15, Rab23, Rab32, Rab34, Rab37, Rab38, Rab6b, Rabep2, Rabif, Rac3, Radil, Raet1a, Ralgps2, Ralyl, Ranbp17, Rap1gap2, Rapgef5,
Raph1, Rasal2, Rasd2, Rasef, Rasgrp2, Rasl10a, Rassf10, Rassf3, Rassf5, Rbfox1, Rbm24, Rbm46, Rbm46os, Rbmxl2, Rbp3, Rbpms2, Rbx1, Rcvrn, Reep1, Reg3b, Reln, Resf1, Retreg1, Rgcc, Rgl3,
Rgma, Rgmb, Rgs2, Rgs7, Rgs7bp, Rhbdf1, Rhob, Rhoq, Rimkla, Rimklb, Rims1, Rims2, Rims4, Rin3, Ripk4, Ripply2, Ripply3, Rmst, Rnd3, Rnf141, Rnf150, Rnf157, Rnf217, Rnf220, Rnf227,
Rnf26, Snurf, Rnpep, Robo1, Robo2, Ror1, Rora, Rph3al, Rpl10l, Rpl37rt, Rpp25, Rprl1, Rprl2, Rprl3, Rprm, Rps4l, Rras2, Rrn3, Rtn4r, Rtn4rl1, Rtn4rl2, Rtp2, Rundc3b, Runx1t1, Runx2, Rxrg,
Ryr2, S100a11, S1pr3, Saa4, Sack1f, Sall3, Samd4, Samd5, Samd7, Sash1, Satb1, Satb2, Sbf2, Scamp1, Scarf2, Scgb1b2, Scgb1b20, Scgb1b24, Scgb1b29, Scgb1b3, Scgb1b30, Scgb1b7, Scgb2b20, Scgb2b23-ps, Scgb2b26,
Scgb2b27, Scgb2b7, Scmh1, Scn11a, Scn1a, Scn1b, Scn3b, Scn5a, Scn8a, Scn9a, Scyl1, Sdk1, Sdk2, Sdr42e1, Sec24d, Sel1l3, Selenon, Sema5a, Sema5b, Sema6a, Sema7a, Semp2l1, Senp6, Septin10, Serpina1a,
Serpina3i, Serpina3k, Serpina3m, Serpina6, Serpinb3b, Serpinb8, Serpine2, Sertad4, Sertad4b, Sertm1, Sestd1, Setdb1, Sez6, Aig1, Sfrp2, Sfrp5, Sp5, Sgcb, Sgce, Sgip1, Sgk3, Sgo2b, Sgpl1, Sgpp2, Sh2b2,
Sh2d5, Sh3bgrl2, Sh3bp5, Sh3gl2, Sh3rf1, Sh3rf3, Shank3, Shb, Shc2, Shc3, She, Shisa3, Shisal1, Shroom1, Sidt1, Sim2, Sirpa, Six1, Six2, Six3, Skor1, Skor2, Slain1os, Slc10a4, Slc12a2,
Slc12a5, Slc13a3, Slc15a1, Slc16a11, Slc16a14, Slc16a3, Slc16a7, Slc16a9, Slc17a6, Slc18a3, Slc1a6, Slc22a15, Slc22a3, Slc24a2, Mup1, Slc25a27, Slc25a31, Slc25a38, Slc25a48, Slc26a4, Slc27a6, Slc29a4, Slc30a3, Slc30a4, Slc35d3,
Slc35e4, Slc35f1, Slc35f4, Slc35g2, Slc37a1, Slc38a4, Slc39a11, Slc41a2, Slc43a1, Slc45a3, Slc4a11, Slc4a8, Slc5a5, Slc5a7, Slc6a15, Slc7a10, Slc7a14, Slc7a15, Slc7a6, Slc8a1, Slc9a2, Slco1c1, Slco3a1, Slco4c1, Slco5a1,
Slco6b1, Slco6c1, Slco6d1, Slit2, Slitrk1, Slurp1, Smad1, Smad3, Smad6, Smad7, Smad9, Smagp, Smarca2, Smarca5, Smgc, Smim45, Smkr1-ps, Smoc1, Smoc2, Smox, Smtnl2, Snai1, Snap25, Snap91, Sncaip,
Sned1, Snhg18, Snora68, Snord37, Snta1, Sntg2, Snx18, Snx7, Sobp, Sohlh2, Sorcs1, Sowahb, Sowahc, Sox1, Sox12, Sox13, Sox14, Sox17, Sox18, Sox1ot, Sox2, Sox3, Sox30, Sox4, Sox5,
Sox7, Sp9, Spag17, Spata6, Spats2, Spats2l, Speer2, Spem2, Sphkap, Spin2-ps1, Spint1, Spmip4, Spmip5, Spo11, Spock2, Spock3, Spopl, Spred3, Spsb4, Sptbn2, Sptbn4, Src, Ssr1, Sstr1, Sstr2,
Sstr4, Ssx2ip, Ssxb10, St6gal2, St6galnac2, St8sia1, St8sia2, St8sia5, Stac, Stac2, Stag3, Stc2, Steap2, Stk32a, Stk39, Stx3, Stxbp6, Sulf2, Sult2a4, Susd3, Susd5, Svep1, Svs4, Syce3, Sycp1-ps1,
Syde2, Syk, Syndig1, Syne2, Synm, Sypl2, Syt1, Syt10, Syt2, Syt6, Syt9, Taco1, Tacr3, Taf7l, Taf7l2, Tafa1, Tafa2, Tafa5, Tanc1, Tanc2, Tapbp, Tas2r125, Tasor, Tbc1d1, Tbc1d16,
Tbc1d2, Tbc1d30, Tbc1d9, Tbr1, Tbx15, Tbx18, Tbx21, Tbx3os1, Tcea3, Tcf7l1, Tcfl5, Tcl1b3, Tcl1b4, Tcp10c, Tcp11, Tcte2, Tdpoz2, Tdpoz3, Tdpoz4, Tdpoz8, Tdrd1, Tdrd5, Tdrd9, Tdrkh, Tdrp,
Tead1, Tead4, Tekt5, Tektl1, Tenm3, Tent5a, Tesc, Tescl, Tesmin, Tex19.1, Tex48, Tfap2a, Tfap2c, Tfap2d, Tfap2e, Tff1, Tff2, Tff3, Tgfb2, Tgfbr3, Tgif1, Them6, Thpo, Tigd4, Timm8a2,
Tktl2, Tle1, Tle3, Tlk2, Tll1, Tlr4, Tlr5, Tlx2, Tm4sf4, Tmeff1, Tmeff2, Tmem102, Tmem108, Tmem117, Tmem121, Tmem121b, Tmem132b, Tmem132cos, Tmem150c, Tmem158, Tmem163, Tmem178, Tmem181a, Tmem200a, Tmem200b,
Tmem229a, Tmem247, Tmem270, TMEM28, Tmem47, Tmem59l, Tmem98, Tmprss12, Tmt1a2, Tmtc1, Tnc, Tnfrsf11a, Tnfrsf1a, Tnfrsf1b, Tnfrsf8, Tnfsf8, Tnik, Tnni3, Tnrc18, Tnxb, Tox, Tox3, Tpbg, Tpbgl, Tpbpa,
Tpbpb, Tpm1, Tpo, Trabd2b, Traf3, Tram1l1, Trank1, Trhde, Trib2, Tril, Trim17, Trim47, Trim52, Trim62, Trim67, Trim71, Trim80, Trim9, Trmt10c, Trnp1, Trp73, Trpc4, Trps1, Tsc22d1, Tspan13,
Tspan5, Tspan8, Tssk6, Ttc14, Ttc21b, Ttc32, Ttc34, Ttc39b, Ttc9b, Ttl, Ttll3, Tubb2a-ps2, Tubb6, Tuft1, Tug1, Tulp2, Tunar, Tusc1, Twist1, Twist2, Txndc16, Tymp, Ube2d1, Ube2d2b, Ube2e2,
Ube2l6, Ube2ql1, Ube2u, Ubtd2, Ubxn10, Uchl1, Ucn, Uggt2, Ugt8a, Uhrf2, Uimc1, Unc13b, Unc5a, Unc5c, Unc5d, Unc79, Uncx, Upk3b, Ush1g, Usp29, Usp35, Usp43, Ust, Utf1, Vamp3,
Vangl1, Vash2, Vat1l, Vav3, Vax1, Vegfc, Vgf, Vgll3, Vill, Vipr1, Vldlr, Vmn1r167, Vmn1r168, Vmn1r175, Vmn1r176, Vmn1r82, Vmn2r-ps54, Vmn2r-ps60, Vmn2r29, Vmn2r44, Vsig10, Vsnl1, Vstm2l, Vsx2, Vwa5b2,
Wasf3, Wdfy4, Wdr20rt, Wdr5b, Wdr86, Wfdc11, Wfs1, Wipf1, Wnk2, Wnt1, Wnt10b, Wnt2b, Wnt3, Wnt3a, Wnt4, Wnt5a, Wnt5b, Wnt7a, Wnt7b, Wnt9a, Wrap73, Wt1, Wtip, Wwtr1, Xkr4,
Xylt1, Yap1, Ybx2, Zar1, Zbed3, Zbed5-ps, Zbtb10, Zbtb22, Zbtb46, Zbtb8b, Zcchc14, Zcchc24, Zcchc3, Zdbf2, Zdhhc2, Zdhhc23, Zdhhc25, Zfhx3, Zfp1004, Zfp1008, Zfp105, Zfp180, Zfp202, Zfp280d, Zfp354a,
Zfp36l3, Zfp37, Zfp385b, Zfp422, Zfp462, Zfp493, Zfp503, Zfp518a, Zfp532, Zfp534, Zfp580, Zfp61, Zfp629, Zfp647, Zfp663, Zfp697, Zfp704, Zfp709, Zfp711, Zfp772, Zfp78, Zfp783, Zfp804a, Zfp827, Zfp831,
Zfp882, Zfp947, Zfp960, Zfp97, Zfp974, Zfp980, Zfp981, Zfp987, Zfp991, Zfp992, Zfp995, Zfp997, Zfp998, Zfpm2, Zfyve28, Zic1, Zic3, Zic5, Zkscan16, Zkscan7, Zmat4, Zmiz1, Znf41-ps, Znrf4, Zrsr2-ps1,
Zswim5, Zswim6, Zxda, Zxdb

Set: H3K9me3 G1E-ER4 mm9
